Organism: Homo sapiens
Source: Probes & Drugs

Targets (5):
- PIK3CA (phosphatidylinositol-4,5-bisphosphate 3-kinase catalytic subunit alpha): biochemical pActivity 8.4
- PIK3CB (phosphatidylinositol-4,5-bisphosphate 3-kinase catalytic subunit beta): cellular pActivity 8.52
- PIK3CD (phosphatidylinositol-4,5-bisphosphate 3-kinase catalytic subunit delta): cellular pActivity 9.0
- PIK3CG (phosphatidylinositol-4,5-bisphosphate 3-kinase catalytic subunit gamma): cellular pActivity 8.15
- PIK3R1 (phosphoinositide-3-kinase regulatory subunit 1): cellular pActivity 8.52

Compound: AMG 511
